endonuclease activity
Sus scrofa, Gene Ontology annotations

Catalysis of the cleavage of ester linkages within nucleic acids by creating internal breaks.

Identifier: GO:0004519
Parent terms: is a nuclease activity
Child terms with annotated genes: DNA endonuclease activity (66); RNA endonuclease activity (64)
Aspect: molecular function
Evidence codes: IBA biological aspect of ancestor; IEA electronic annotation; ISS sequence or structural similarity

Genes annotated directly (3):
- DIS3 (DIS3 homolog, exosome endoribonuclease and 3'-5' exoribonuclease): enables, IBA; IEA
- RAG1 (recombination activating 1): enables, IEA; ISS
- N4BP2 (NEDD4 binding protein 2): enables, IBA; IEA

Genes annotated directly: enables, IEA (25):
- A0A287A0G8
- A0A5G2RLT5
- A0A8W4FNM3
- ANKLE1 (ankyrin repeat and LEM domain containing 1)
- APEX1 (apurinic/apyrimidinic endodeoxyribonuclease 1)
- APEX2 (apurinic/apyrimidinic endodeoxyribonuclease 2)
- DNASE1L3 (deoxyribonuclease 1L3)
- ENDOG (endonuclease G)
- ENDOV (endonuclease V)
- ERCC5 (ERCC excision repair 5, endonuclease)
- ERN1 (endoplasmic reticulum to nucleus signaling 1)
- ERN2 (endoplasmic reticulum to nucleus signaling 2)
- EXOG (exo/endonuclease G)
- F8S321
- GIN1 (gypsy retrotransposon integrase 1)
- LAS1L (LAS1 like ribosome biogenesis factor)
- MRE11 (MRE11 homolog, double strand break repair nuclease)
- MUS81 (MUS81 structure-specific endonuclease subunit)
- NYNRIN (NYN domain and retroviral integrase containing)
- REXO4 (REX4 homolog, 3'-5' exonuclease)
- RNASEH1 (ribonuclease H1)
- SCAND3 (SCAN domain containing 3)
- SMG6 (SMG6 nonsense mediated mRNA decay factor)
- SND1 (staphylococcal nuclease and tudor domain containing 1)
- ZRANB3 (zinc finger RANBP2-type containing 3)

Further genes annotated to more specific terms (101):
A0A5G2R788, ERCC4, POLB, MRPL44, A0A8W4FHZ5, SLX1A, A0A5G2QJ65, DNASE1, POP4, LACTB2, PIWIL2, A0A8W4F6J9, BIVM, AGO2, EME2, INTS11, MGME1, ASTE1, RPP21, A0A5G2QRS4, Sus scrofa (pig) Nuclear RNase P (ENSSSCG00000020439.2), MBLAC1, A0A5G2R5Q3, YBEY, EXO1,
TSEN34, NEIL3, RNASE2, EME1, ZC3H12B, UCHL3, XRCC3, NEIL2, A0A8W4FDG2, DNASE2, PIWIL1, DICER1, PLD6, POP7, SWT1, Sus scrofa (pig) Nuclear RNase P (multiple genes), RNASEH2A, PMS2, XRCC6, KHNYN, NME1, DNASE2B, RBBP8, RNase_MRP, Sus scrofa (pig) Nuclear RNase P (ENSSSCG00000021726.3),
DNA2, PMS1, MLH1, HMGA2, RNASET2, NTHL1, ZC3H12C, A0A8W4FNM0, TSEN2, DCLRE1C, XRCC1, ELAC2, POP1, NEIL1, ZC3H12D, SLFN14, ERCC1, TSNAX, RAD51C, PIWIL3, DBR1, ELAC1, DROSHA, A0A5G2RD02, XRCC5,
GEN1, A0A8W4FAP3, NUDT12, PRORP, P15466, NUDT16, RNASE1, TATDN1, RNASEK, RPP25, ALKBH1, DNASE1L1, FEN1, A0A5G2QVR3, RPS3, DFFB, RPP38, ANKZF1, APLF, CPSF3, RAD50, FASTKD5, NOB1, POP5, RPP30,
ENDOU
